Gene list: DG(18:1n9/0:0/20:3n6)
Species: Homo sapiens
Database: Harmonizome dataset HMDB Metabolites of Enzymes
Link: http://www.hmdb.ca/metabolites/HMDB56205
Set type: metabolite
Association: protein-metabolite associations by manual literature curation
Measurement: association by literature curation

Genes (108):
STAC3 MOGAT1 PITPNM1 GMIP ARAF PRKD3 DGAT1 SGMS2 LIPF TRPC6 LIPG RAPGEF2 PLCB3 PRKD1 ARHGAP45 PLPP1 LIPC ROCK1 SLC27A1 ARHGEF28 RASSF1 PGS1 DGAT2 DGKI DGKH
DGKB PRKCD SGMS1 PRKCG PRKCZ DAGLA MOGAT2 CDIPT AKAP13 CDC42BPA RAF1 VAV2 PLCZ1 CHPT1 PRKCE UNC13C ARHGAP29 PLCD1 UNC13B BRAF CDC42BPB TRPC3 PNLIPRP1 PLPP2 VAV3
LPL PCYT1A PLCG2 PNPLA4 PRKCI DEF8 PNLIP RASGRP2 CEL MYO9B DGKA PLCD4 PLCB1 PLCE1 AWAT2 CDC42BPG PRKCA DGKE PRKCH PNPLA2 CDS2 ARHGEF2 TRPC7 LIPE PRKD2
PLCG1 PLCH2 DGKG RASGRP4 MOGAT3 ROCK2 PRKCB KSR1 PLCD3 RASGRP1 CIT DGKD PLPP3 KSR2 PLEKHM1 UNC13A PLCB4 DAGLB PNLIPRP3 PNLIPRP2 DGKQ PRKCQ DGKK PLCH1 CDS1
PNPLA3 PLEKHM3 AGK DGAT2L6 GAL3ST1 AWAT1 TNS2 PLCB2
